Transcription factor: ZNF10 (zinc finger protein 10)
Species: Homo sapiens
Database: ChEA3 tissue library, urinary
Content: genes co-expressed with the factor in samples of this tissue

Co-expressed genes (300):
MTERF2, ZNF84, PCMTD2, EPM2AIP1, ZNF577, ZMAT1, RSRP1, ZNF83, GPRASP1, SLC25A27, AHSA2P, ZNF135, NHLRC3, TIA1, TMEM198B, ZBED5, POLI, ZFP3, NPIPB5, RBM6, SRSF5, RCBTB2, MTMR10, ZNF248, CASD1,
TDRP, ZNF334, PNISR, SLC35E2B, GTF2IP1, HOXB3, ANKRD10, TSC1, APPL2, CEP95, ZNF33B, FGFR2, ABCA5, ZNF33A, ZNF671, TSPYL4, GTF2IP4, RCOR3, TTC17, NEBL, DPY19L2, DMTF1, POGZ, OGA, PLPP5,
ZNF160, GOLGA8N, NUDT4, LUC7L, SH3BGRL, SMAD4, ZNF251, WSB1, CLK1, BTG2, ZNF780B, MSI2, CSRNP2, AKAP9, PTGR3, GABBR1, ZNF140, GTF2IRD2B, ZNF776, RNF150, ZNF181, GPCPD1, IP6K2, MST1L, MEIS1,
TRA2A, NAPEPLD, KLHDC2, ZNF266, ZDHHC17, DCAF5, CCT6A3P, ZNF300, PCM1, ZNF559, GOLGA6L9, ZSCAN26, TSC22D1, HGSNAT, NTRK2, IST1, KMT5B, USPL1, MT-CYB, AK3, RALGPS1, ZNF558, ZNF704, CCDC198, C2CD5,
TRIB2, TTC14, ARMCX2, SCIN, SECISBP2, PCDHB15, SPIN3, SECISBP2L, ERMARD, NFAT5, RBM5, FAXDC2, TTLL3, LHFPL3, CAPN6, FNBP4, SEMA6D, ZFP28, SPATA13, ZNF655, NOL4L, NXF1, ZNF662, FAM111A, KIAA1217,
APBB3, DYNC1LI2, SRSF6, CTDSP2, CXCL12, MECOM, ZNF439, NPIPA1, APH1B, ATG14, NPIPB11, ZNF211, CTDSPL, WDR19, RBPMS, ZNF542P, ZMYM2, NREP, RIC3, OGT, GOLGA8B, SESN3, ABI2, ARID4A, TCF12,
RRAGB, N4BP2L1, ARB2A, BRD10, RBL2, NAIP, KAT6B, ECHDC2, TRIM2, TMEM168, FYRD1, FBXL4, PPM1A, CDRT4, CIPC, TRO, GNRH1, GPBP1, VN1R85P, CLK4, HERC2P9, CTD-2619J13.1, CLMN, ANKRD12, ZNF528,
RP11-231C14.4, TP53BP1, TXNIP, PRKAR1A, IFT80, HP1BP3, ZNF540, DELE1, PCNX4, RIMBP2, CHKB, ZNF43, NRIP2, RP11-459D22.1, RP11-89K10.2, ZNF253, CD164, PCDHB17P, LLNLR-276E7.1, LUC7L3, TCIM, ITGA8, ZNF260, MEF2A, ZNF354C,
GAL3ST3, PABPC1L, RFX3, UPF3A, PPP1R3E, ATAT1, VPS36, C1QTNF3, ZNF254, COX7A2P1, MLH3, ZFAND5, CLIP3, NPHP3, CMTR2, GTF2I, MPHOSPH8, GOLGA8A, DTX3, STX7, PLEKHH2, MZF1, ZNF44, AP000866.1, TCAIM,
CCNI, TMEM213, CPAMD8, SOS2, SPIN1, ZC3H11A, NAPB, SHISA3, NYNRIN, ZNF423, ZBTB44, AC009336.19, ZNF433, MARCHF6, SNX1, PPP1R9A, PARP6, ZNF418, CLCN5, IFT88, PLEKHH1, REV1, GPC3, MATCAP1, ZNF767P,
ZNF132, PNRC2, SRRM2, TSPOAP1, CAPRIN2, MAPK10, NDUFA5, ADD3, VPS39, DMAC2L, MTURN, SCAF11, CHD9, SETBP1, ZNF25, PRKD1, NR2F2, BBS2, UTP14C, STK32A, LETMD1, PEG3, RP11-213G2.3, AC008746.5, CASP9,
TMEM8B, ZKSCAN1, STK36, AUTS2, RP11-147L13.7, RAB2B, ARMCX4, ATRX, ZNF606, CCNL2, CMYA5, ARGLU1, OR13C2, CCNG2, ZFYVE16, SF3B1, MARF1, ZNF292, WDR48, ATF7IP, TMEM100, CBR4, IKZF4, KCNJ16, ROBO2
